DNA-directed RNA polymerase III complex (GO:0005666)
Drosophila melanogaster, FlyEnrichr library GO Cellular Component 2018

Set type: genes annotated to a Gene Ontology cellular component

Genes (18):
Coq2, Polr1C, Polr1D, Polr2E, Polr2F, Polr2H, Polr2K, Polr2L, Polr3A, Polr3B, Polr3C, Polr3D, Polr3E, Polr3F, Polr3G, Polr3I, Polr3K, Tbp
